microRNA set: dendrite development (GO:0016358)
Species: Rattus norvegicus
Database: miEAA, GO Annotations indirect mature

microRNAs (10):
rno-miR-134-5p rno-miR-376b-5p rno-miR-181d-3p rno-miR-195-5p rno-miR-26a-5p rno-miR-206-3p rno-miR-124-3p rno-let-7d-5p rno-miR-132-3p rno-miR-10b-5p
